# heart vasculature

Organism: Danio rerio
Source: ZFIN single-gene phenotypes, by affected structure or process
Aspect: zebrafish anatomy

Is an interconnected tubular multi-tissue structure that contains fluid that is actively transported around the heart.

Genes whose perturbation gives this phenotype (2):
- vclb (vinculin b): (blood vessel disorganized) vclb<gd4Gt/gd4Gt>; y1Tg ZDB-PUB-160901-2; (blood vessel increased amount) vclb<gd4Gt/gd4Gt>; y1Tg ZDB-PUB-160901-2; (increased amount) vclb<gd4Gt/gd4Gt> ZDB-PUB-160901-2; 2 more
- strip1 (striatin interacting protein 1): (non-functional) y1Tg + MO1-strip1 ZDB-PUB-140712-8

Further genes annotated to more specific terms (5):
cxcr4a flt4 pdgfrb ppargc1a vegfc

Identifier: ZFA:0005811
Parent terms: is a anatomical entity; is a vasculature; part of heart
Child terms with annotated genes: coronary artery (2); coronary capillary (1); coronary vein (1); heart lymphatic system (3)
